Organism: Homo sapiens
Source: Enrichr library Rummagene signatures
Set type: gene sets mined from supplementary tables of open-access papers
Resource: https://rummagene.com/

Labelled up (16):
- BCAR1 (BCAR1 scaffold protein, Cas family member)
- CAD (carbamoyl-phosphate synthetase 2, aspartate transcarbamylase, and dihydroorotase)
- CAPN2 (calpain 2)
- CD9 (CD9 molecule)
- FKBP4 (FKBP prolyl isomerase 4)
- GSK3B (glycogen synthase kinase 3 beta)
- INSR (insulin receptor)
- MAP1B (microtubule associated protein 1B)
- MEGF8 (multiple EGF like domains 8)
- MYO1C (myosin IC)
- NEFL (neurofilament light chain)
- PDGFC (platelet derived growth factor C)
- PKD2 (polycystin 2, transient receptor potential cation channel)
- SKI (SKI proto-oncogene)
- TGFBR1 (transforming growth factor beta receptor 1)
- TSC2 (TSC complex subunit 2)

Gene list: PMC9538974-JCB 202111137 TableS3.xlsx-AD16 EX527 Up Genes GO BP-Unnamed 32
Study: PMC9538974
